Organism: Homo sapiens
Source: Harmonizome dataset GO Biological Process Annotations 2015
Set type: biological process

Genes (61):
TFF1, PPY, NMU, MLNR, AKR1C1, MEP1B, SSTR2, PNLIPRP2, HTR3A, ARX, GKN1, TFF3, AMY2A, GALR1, SLC15A1, CLPSL2, PNLIP, CAPN8, FABP2, PPARGC1A, GALR2, SI, SSTR1, CTSE, SCTR,
CTRL, UGT1A1, PYY, CAPN9, CHIA, CTRB2, SULT2A1, AKR1B10, MGAM, UCN2, PGA4, AKR1D1, SST, CYP39A1, CCKBR, PRSS2, PGA5, PRSS3, CELA3A, PGC, UCN3, TFF2, LCT, VIPR1, AKR1C2,
MEP1A, NPY, AQP1, LRCOL1, CCKAR, PRSS1, CLPS, CLPSL1, ADM2, TREH, AMY2B

Set: digestion
The whole of the physical, chemical, and biochemical processes carried out by multicellular organisms to break down ingested nutrients into components that may be easily absorbed and directed into metabolism. (Gene Ontology, GO_0007586)
Link: http://amigo.geneontology.org/amigo/term/GO:0007586
